Organism: Gallus gallus
Source: Gene Ontology annotations
Aspect: biological process
Evidence codes: IBA biological aspect of ancestor; IEA electronic annotation

Genes annotated directly (4):
- MAML1 (mastermind like transcriptional coactivator 1): involved in, IEA; IBA
- MAML2 (mastermind like transcriptional coactivator 2): involved in, IEA; IBA
- MAML3 (mastermind like transcriptional coactivator 3): involved in, IEA; IBA
- RBPJ (recombination signal binding protein for immunoglobulin kappa J region): involved in, IEA

GO term: positive regulation of transcription of Notch receptor target
The activation of transcription of specific genes as a result of Notch signaling, mediated by the Notch intracellular domain.
Identifier: GO:0007221
Parent terms: is a positive regulation of transcription by RNA polymerase II; part of Notch signaling pathway
